Organism: Homo sapiens
Source: miEAA, miRTarBase mature

microRNAs (33):
- hsa-miR-9-3p
- hsa-miR-218-5p
- hsa-miR-30c-5p
- hsa-miR-16-5p
- hsa-miR-378a-5p
- hsa-miR-3663-5p
- hsa-miR-6821-3p
- hsa-miR-6790-3p
- hsa-miR-3934-5p
- hsa-miR-764
- hsa-miR-125a-3p
- hsa-miR-320b
- hsa-miR-212-5p
- hsa-miR-203b-3p
- hsa-miR-100-3p
- hsa-miR-4680-5p
- hsa-miR-1224-3p
- hsa-miR-320c
- hsa-miR-5590-3p
- hsa-miR-340-5p
- hsa-miR-7158-3p
- hsa-miR-6744-3p
- hsa-miR-320d
- hsa-miR-142-5p
- hsa-miR-6878-3p
- hsa-miR-320a-3p
- hsa-miR-4757-5p
- hsa-miR-186-5p
- hsa-miR-4429
- hsa-miR-6813-3p
- hsa-miR-4635
- hsa-miR-640
- hsa-miR-6131

microRNA set: EIF2A
